Vasculitis Of Large Artery
Homo sapiens, Harmonizome dataset DisGeNET Gene-Disease Associations

Link: https://www.disgenet.org/browser/0/1/0/C4025218
Set type: disease
Association: gene-disease associations curated from genetic association studies
Measurement: genetic association by data aggregation from genome-wide association and other genetic association studies

Genes (21):
- ANGPT1 (angiopoietin 1)
- CD274 (CD274 molecule)
- CD28 (CD28 molecule)
- COL18A1 (collagen type XVIII alpha 1 chain)
- CRP (C-reactive protein)
- CSF3 (colony stimulating factor 3)
- CTLA4 (cytotoxic T-lymphocyte associated protein 4)
- FGF13 (fibroblast growth factor 13)
- FGF2 (fibroblast growth factor 2)
- GSTM1 (glutathione S-transferase mu 1)
- IL6 (interleukin 6)
- MMP9 (matrix metallopeptidase 9)
- MTOR (mechanistic target of rapamycin kinase)
- NOD2 (nucleotide binding oligomerization domain containing 2)
- PDCD1 (programmed cell death 1)
- PTX3 (pentraxin 3)
- SMUG1 (single-strand-selective monofunctional uracil-DNA glycosylase 1)
- SOAT1 (sterol O-acyltransferase 1)
- VCAM1 (vascular cell adhesion molecule 1)
- VEGFA (vascular endothelial growth factor A)
- WAS (WASP actin nucleation promoting factor)
